abnormal circulating lipoprotein level
Mus musculus (genes given as human orthologs), Harmonizome dataset MPO Gene-Phenotype Associations

any anomaly in the concentration in the blood of any complex or compound containing both lipid and protein, are important components of biological membranes and myelin, and participate in lipid transport (Mammalian Phenotype Ontology, MP_0010330)

Link: http://www.informatics.jax.org/searches/Phat.cgi?id=MP:0010330
Set type: phenotype
Association: gene-phenotype associations from phenotyping studies of knockout mice
Measurement: association by various assays depending on phenotype

Genes (179):
ABCA1, ABCA7, ABCC6, ACADS, ACOT11, ACTB, ADGRF5, ADIPOR2, ADORA2B, AHCYL1, AKAP9, ALMS1, ALOX5, ANGPTL3, ANGPTL4, AP2A2, APOA1, APOA2, APOA4, APOA5, APOB, APOBEC1, APOC3, APOE, APOF,
APOM, ARSK, ASNS, ASPM, BAG3, BBS4, BBS5, BHMT, BSCL2, CACNG3, CBX6, CCDC77, CD36, CDH23, CEBPA, CES1, CHD7, CLPS, CPE, CSPG4, CYP19A1, DARS2, DBN1, DIXDC1, DLG2,
DNAJC5G, ELMOD1, ESR1, FABP3, FAM117B, FFAR4, FGF10, FGL1, FOXA1, FTO, GCGR, GHR, GHRHR, GIT2, GPAM, GPIHBP1, GPR12, HIF1AN, HPN, HSD11B1, IRS1, IRS2, KCNE3, KIT, LCAT,
LCH, LDLR, LDLRAP1, LEP, LEPR, LIPA, LIPC, LIPG, LMF1, LPIN1, LPL, LRP5, MALRD1, MAP3K1, MBTPS1, MECP2, MGAT4B, MIA2, MIER1, MIR122, MOGAT2, MRAP2, MTA1, MTTP, MYO6,
MYO7A, MYSM1, NCOA3, NDST3, NOS3, NPC1L1, NR0B2, NR1D1, NR1H3, NR2C2, NRCAM, NSUN2, OCA2, OED, OSTM1, P2RY13, PABPC4, PCSK9, PEMT, PEX2, PITPNM1, PLA2G12B, PLTP, PLVAP, PNPLA2,
PON1, PON2, PPARA, PPARD, PRKAB1, PRKAR2B, PRKCI, PRLHR, RAPGEF3, REG3G, RGS4, RORA, SAMD4A, SAR1B, SCARB1, SCP2, SEC14L2, SEC16B, SEC24A, SERF1A, SERPINA12, SETD1A, SFRP5, SIK3, SIRT2,
SIRT3, SLC16A2, SLC2A8, SLC3A1, SMPD1, SMYD2, SNAP47, SOAT1, SOAT2, SPTLC2, SSTR1, STARD4, STK32A, SYT1, TBC1D10A, TCEAL9, TCF7, TLR2, TMC6, TNFSF4, TRPC3, TXNIP, UBE3B, USH1C, USP33,
UTS2, VANGL2, WHRN, XPNPEP1
